Organism: Homo sapiens
Source: Enrichr library Jensen TISSUES
Set type: genes or proteins expressed in a tissue or cell type
Resource: http://tissues.jensenlab.org/

Genes (10):
DNAH10, DNAH1, DNAH6, DNAH3, MUC5AC, DNAH8, DNAH9, ZBTB14, DNAH11, RPL37A

Gene set: Nasal_polyp
